# IRON STATUS BIOMARKERS

Organism: Homo sapiens
Source: Enrichr library GWAS Catalog 2025
Set type: genes mapped to variants associated with a trait
Resource: https://www.ebi.ac.uk/gwas

Genes (19):
RSPO3 PCSK7 WTAP LUZP2 SCGN ARSB TF BTN1A1 GHR TRIM38 LPA CARMIL1 HFE TOPBP1 TFR2 KLHL13 TMPRSS6 SLC17A1 H2BC11
